Organism: Saccharomyces cerevisiae
Source: YeastEnrichr library Pfam Domains 2019
Set type: genes whose proteins contain a domain or belong to a family

Genes (16):
CCL1, CLB1, CLB2, CLB3, CLB4, CLB5, CLB6, CLN1, CLN2, CLN3, CTK2, PCL1, PCL2, PCL5, PCL9, SSN8

Gene set: Cyclin N
